Organism: Homo sapiens
Source: Alliance of Genome Resources disease annotations
Evidence codes: IAGP association of genotype and phenotype; IEA electronic annotation

Associated genes (1):
- LMOD3 (leiomodin 3): implicated, IAGP | implicated via orthology, IEA based on Lmod3 (Mmu)

Disease: nemaline myopathy 10
A nemaline myopathy characterized by early-onset generalized muscle weakness and hypotonia with respiratory insufficiency and feeding difficulties that has material basis in homozygous or compound heterozygous mutation in the LMOD3 gene on chromosome 3p14.
Identifier: DOID:0110931
Synonyms: congenital myopathy 10; LMOD3-RELATED CONDITION; NEM10
Parent terms: is a autosomal recessive disease; is a nemaline myopathy
